# cerebral atherosclerosis

Organism: Saccharomyces cerevisiae S288C
Source: Alliance of Genome Resources disease annotations
Evidence codes: IEA electronic annotation

An atherosclerosis of the cerebral vasculature.

Associated genes (1):
- CDC24 (Rho family guanine nucleotide exchange factor CDC24): implicated via orthology, IEA based on KALRN (Hsa)

Identifier: DOID:12720
Synonyms: cerebral atheroscleroses
Parent terms: is a atherosclerosis
